Gene set: mast cells IgE+antigen 6hr
Species: Mus musculus
Database: Enrichr library Mouse Gene Atlas
Set type: genes expressed above or below average in a tissue or tissue sample
Resource: http://biogps.org/downloads/

Genes (145):
1700036A12Rik, 2810038L03Rik, 2900035I09Rik, 2900042E19Rik, 3110056J03Rik, 4921518B13Rik, 4921518K17Rik, 4930434J08Rik, 4930447F24Rik, 4930449E01Rik, 4930503B20Rik, 4930503L19Rik, 4930563F15Rik, 4933407A17Rik, 4933424L07Rik, 4933425E08Rik, 5430402M21Rik, 5430439C14Rik, 5430440P10Rik, 5830415G21Rik, 5830456J23Rik, 6330571C24Rik, 8430431K14Rik, 9230109A22Rik, 9530086P17Rik,
A530064N14Rik, AA415398, AA536748, Abcf1, Acss2, Adora3, AI447881, Als2, Anapc11, Ankrd44, Aopep, Appl1, Arhgap6, Arl2, Atp13a3, Atxn1, AU044157, Bltp3b, C2cd5, C430002N11Rik, C76434, C77144, C77649, Cacng8, Ccdc82,
Ccny, Cd200r3, Cdk5rap2, Cldn34c1, Crebrf, Crtac1, Csnk1e, Cyb5r3, Ahrr, D10Ertd709e, D11Ertd506e, D12Ertd123e, D330050G23Rik, D4Ertd628e, Dapp1, Dcakd, Derl1, Dnajc1, Dpysl2, Eif4ebp1, Eif4h, Elk4, Ero1a, Esd, F2rl2,
F2rl3, Fam227b, Frmd4a, Frrs1, Gm15663, Gm9484, Gm9648, Gm9905, Gnb4, Gsdme, Gskip, Hectd2, Hesx1, Hipk2, Homer2, Hook3, Hoxb2, Hs6st2, Ikzf5, Il10ra, Lmx1b, LOC100503330, LOC100504106, Mboat7, Mrgprb1,
Drg1, Ndst3, Nek6, Or2ag2b, P2ry1, P2ry14, Pdcd1lg2, Pgr, Plscr1, Prkcb, Prrx1, Prss29, Rab19, Rap2a, Rbm14, Rbm41, Rgs12, Rprm, Rps6ka3, Rptor, Runx1, Sfmbt1, Slc25a17, Socs4, Spn,
Spred1, Sqor, Stam, Stxbp5, Tiam1, Tmem150cos, Tmem51, Tnfsf14, Tnfsf4, Tpsab1, Tpsg1, Trappc12, Ttc39b, Tubg2, Vegfc, Vps35l, Zbtb37, Zbtb7a, Zdhhc24, Zfand3
